BATF3 (basic leucine zipper ATF-like transcription factor 3)
Homo sapiens, ChEA3 tissue library, innate immunity

Content: genes co-expressed with the factor in samples of this tissue

Co-expressed genes (300):
MAPK11, TMPRSS13, DEPP1, CBR3, STAT5A, TRADD, SLCO5A1, CASZ1, SOCS1, NUB1, CD40, MMP25, MAP3K6, CCL17, CLIC2, RAB33A, PPP1R14A, LRRC32, SPINT2, TMCC2, CYP7B1, PTGIR, WDR86, DUSP22, ANO9,
IGSF8, APOL1, NOD1, CISH, LDAF1, FSCN1, FBXL8, UBE2F, ISG20, TSPAN33, LAMP3, MOCOS, CCL22, L3MBTL4, ITPRIPL2, NXPH3, ARHGAP10, CCDC71L, CD274, SOCS2, BIRC3, TXN, DHX58, LRSAM1, FKBP1B,
TOMM34, CASP7, ARAP2, NR4A3, TRAF1, NET1, PVR, BCL2L1, ZDHHC18, TRIP10, LORICRIN, RFTN1, CRYBB3, KLF5, KIAA1671, N4BP2L1, SHFL, ETV3, ACOX3, HYAL3, TDRD7, MAP3K13, MST1R, CBLN3, LYPD3,
ARID5A, RAMP1, IZUMO4, PARP10, CCDC88B, APOL2, CYP4Z1, KB-1125A3.13, MYO1G, AUH, LY75, ETV7, PARP12, C3orf18, MUC1, CFLAR, CYP4F35P, EOLA2, HSH2D, PML, ITPKC, DNPEP, RBCK1, HMGN3, HAPLN3,
GSDMD, AP000351.13, ZBTB42, TTYH2, RTP4, ZBTB46, TRAFD1, PGM5, WHAMM, BMAL2, GUCA1A, RELB, TBC1D13, ZNF707, HPRT1, ANO7L1, RHPN1, ANTXR2, KCTD17, BLVRA, RHOF, NECTIN2, KB-1125A3.14, RNF31, PRRG4,
GPR157, HLA-F, PHLDB3, HOMER2, CD1B, TLE5, IFI35, EDARADD, DENND1B, DNAAF1, GPR132, TGFA, TEDC1, ITIH4, RP11-757O6.6, STRIP2, KCNN1, ID2, YPEL5, SMCO2, CGAS, EDEM1, DCLK3, GADD45A, SLC25A28,
CARM1, TMEM102, NMRK1, ANKRD33B, WNT5B, CRLF2, AGFG2, RHOV, AL513523.1, AL513523.2, HLX, MED25, ANGPTL4, RNF19B, OSR2, PHF11, MOV10, IL27, VPS9D1, FBXO6, C19orf12, ZBED10P, ACOT9, CRIP1, SLAMF7,
RHCG, SEMA7A, RAB8B, CTNNBL1, IL15, IL4R, MRTFA, ABTB2, H6PD, SLAMF1, ADAD2, EZH2, STK24, OGFR, CD1E, CD83, CNOT10, IL1R1, FAM177A1, KISS1R, PDGFRL, ANXA6, MCOLN2, IER5, ATF5,
CDKN1A, IL15RA, UBE2Z, SPTBN5, ISG15, HLA-K, RND1, SCN11A, FFAR3, CYTH1, GJA9, FGD2, NIBAN1, SAXO1, CHST7, ZNF496, HESX1, ADPRS, ZBTB38, SAMSN1, BLACE, LIMS2, GNRH2, DYNLT1, TRIM26,
GUCA2B, OXTR, BIRC2, MMAA, MAP3K14, SINHCAF, FNBP1, CCDC9, PPP1R16B, DAPP1, TNFSF9, C17orf58, SPATA31E1, MYLIP, RASSF4, POGLUT1, EHHADH, IL4I1, ESPNL, TBC1D22B, RAD9A, PIGZ, SSTR2, PXT1, CR1L,
PDCD1LG2, ABCA5, BATF2, RELA, IL17REL, LONRF1, ENO3, SPINDOC, TMEM41A, RP11-5P18.10, RAB43, NECAP2, LSR, SYMPK, HOXD11, FPGS, DPP9, EPSTI1, NFIL3, IL10RA, RASGRP3, OSER1, RUNX3, CDYL2, STX5,
BCL3, CD164L2, GPT, CD86, EPOP, MIIP, CDC42EP2, IGFBP4, MAD2L2, RP3-339A18.3, TRABD2A, PLEKHN1, ZNRF1, ADAM19, TMSB10, GTPBP1, SBNO2, IL7, SNX11, TSC22D4, NEURL3, MTHFD2, PTX3, PERM1, HERC6
